Organism: Homo sapiens
Source: miEAA, GO Annotations indirect mature

microRNAs (39):
hsa-miR-23a-3p, hsa-miR-6825-5p, hsa-miR-339-5p, hsa-miR-939-5p, hsa-miR-377-3p, hsa-miR-1275, hsa-miR-27a-3p, hsa-miR-4472, hsa-miR-1233-3p, hsa-miR-191-5p, hsa-miR-1343-5p, hsa-miR-615-3p, hsa-miR-4447, hsa-miR-3689d, hsa-miR-6799-5p, hsa-miR-27b-3p, hsa-miR-19b-3p, hsa-miR-4665-5p, hsa-miR-149-5p, hsa-miR-6827-5p, hsa-miR-6870-5p, hsa-miR-6851-5p, hsa-miR-7111-5p, hsa-miR-335-5p, hsa-miR-4525,
hsa-miR-625-5p, hsa-miR-130b-3p, hsa-miR-19a-3p, hsa-miR-24-3p, hsa-miR-4723-5p, hsa-miR-6134, hsa-miR-23b-3p, hsa-miR-1197, hsa-miR-324-3p, hsa-miR-5010-5p, hsa-miR-210-3p, hsa-miR-92a-2-5p, hsa-miR-5698, hsa-miR-5680

microRNA set: ganglioside GM3 binding (GO:1905575)
